ventricular cardiac muscle cell membrane repolarization (GO:0099625)
Mus musculus, miEAA, GO Annotations indirect mature

microRNAs (2):
- mmu-miR-1199-5p
- mmu-miR-34b-5p
